FOSB
Homo sapiens, miEAA, miRTarBase mature

microRNAs (2):
- hsa-miR-663a
- hsa-miR-224-5p
